# ray 3

Organism: Caenorhabditis elegans
Source: WormBase anatomy annotations

male sensory organ, third from most anterior.

Genes expressed here (1):
- lgc-35 (Gamma-aminobutyric acid receptor subunit beta): WBPaper00046442

Further genes annotated to more specific terms (61):
AH6.3, aptf-4, arl-13, arl-6, atp-2, bas-1, bbs-1, bbs-2, bbs-5, bbs-8, ceh-13, ceh-48, ces-2, che-13, che-2, chn-1, cho-1, cwp-1, cwp-2, cwp-3, cwp-4, cwp-5, dmd-3, eat-20, eff-1,
egl-2, egl-46, gly-2, hlh-10, hsp-43, ins-2, klp-6, ldb-1, lov-1, mab-20, mab-21, mab-23, mab-3, mab-7, mec-6, nhr-22, nphp-1, nphp-4, osm-12, osm-5, osm-9, pdfr-1, pkd-2, plx-2, ram-5,
rcan-1, sin-3, sop-3, srw-140, stam-1, tbb-4, twk-9, unc-103, unc-130, unc-17, unc-18

Identifier: WBbt:0006948
Parent terms: is a ray
Child terms with annotated genes: ray 3 left (61); ray 3 right (61)
